# MP_SYMMETRIC_AZYGOS_VEINS

Organism: Mus musculus
Source: MSigDB 2026.2.Mm, Mammalian Phenotype Ontology

presence of a pair of similar caliber azygos veins on the left and right sides

Members (11):
Anks6, B9d2, Cfap53, Dhx35, H13, Npat, Pdzk1, Rpgrip1l, Setd5, Sh3pxd2a, Tcf7l2

Exact source: MP:0013977
